inclusion body myopathy with early-onset Paget disease of bone with or without frontotemporal dementia 3
Rattus norvegicus, Alliance of Genome Resources disease annotations

An inclusion body myopathy with Paget disease of bone and frontotemporal dementia that has material basis in heterozygous mutation in the HNRNPA1 gene on chromosome 12q13.13.

Identifier: DOID:0111386
Synonyms: IBMPFD3; inclusion body myopathy with early-onset Paget disease with or without frontotemporal dementia 3; MSP3; multisystem proteinopathy 3
Parent terms: is a autosomal dominant disease; is a inclusion body myopathy with Paget disease of bone and frontotemporal dementia
Evidence codes: IEA electronic annotation

Associated genes (4):
- Hnrnpa1 (heterogeneous nuclear ribonucleoprotein A1): implicated via orthology, IEA based on HNRNPA1 (Hsa)
- Hnrnpab (heterogeneous nuclear ribonucleoprotein A/B): implicated via orthology, IEA based on HRP1 (Sce)
- Msi1 (musashi RNA-binding protein 1): implicated via orthology, IEA based on HRP1 (Sce)
- Msi2 (musashi RNA-binding protein 2): implicated via orthology, IEA based on HRP1 (Sce)
